Disease: autosomal recessive intellectual developmental disorder 50
Species: Homo sapiens
Database: Rat Genome Database disease ontology annotations
Description: An autosomal recessive intellectual developmental disorder that has material basis in homozygous mutation in the EDC3 gene on chromosome 15q24.
Identifier: DOID:0081213
Synonyms: EDC3-RELATED CONDITION; INTELLECTUAL DISABILITY, AUTOSOMAL RECESSIVE 50; Mental Retardation, Autosomal Recessive 50; MRT50
Parent terms: is a autosomal recessive intellectual developmental disorder
Evidence codes: IAGP association of genotype and phenotype

Genes annotated directly (1):
- EDC3 (enhancer of mRNA decapping 3): IAGP from ClinVar; IAGP from OMIM; IAGP from ClinVar PMID:25741868
